# Other exercises in last 4 wks 6164 2

Organism: Homo sapiens
Source: Enrichr library UK Biobank GWAS v1
Set type: genes mapped to variants associated with a trait
Resource: https://www.ukbiobank.ac.uk/tag/gwas/

Genes (19):
PTPRU, DENND1B, ZNF322, DLEU7, ERBB4, AKAP10, DCAF5, EXD2, MAPT, CD248, LRRC37A2, SOX6, MAD1L1, EYS, MST1R, IRF2, AFF3, ZNF391, CADM2
